Organism: Mus musculus
Source: Gene Ontology annotations
Aspect: biological process
Evidence codes: IDA direct assay; IEA electronic annotation; IGI genetic interaction; IMP mutant phenotype; ISO sequence orthology

Genes annotated directly (8):
- Agap2 (ArfGAP with GTPase domain, ankyrin repeat and PH domain 2): acts upstream of or within, IGI with Ccnd1 (positively regulates mammary gland epithelial cell proliferation) PMID:20075866; IMP PMID:20075866; IMP (positively regulates mammary gland epithelial cell proliferation) PMID:20075866
- Rtn4 (reticulon 4): involved in, IEA; ISO
- Kdm5b (lysine demethylase 5B): acts upstream of or within, IMP PMID:24802759
- Mst1 (macrophage stimulating 1 (hepatocyte growth factor-like)): acts upstream of or within, IMP PMID:25049204
- Iqgap3 (IQ motif containing GTPase activating protein 3): acts upstream of or within, IMP (positively regulates mammary gland epithelial cell proliferation) PMID:18604197
- Zfp703 (zinc finger protein 703): involved in, IDA PMID:21317240; IEA; ISO
- Ccnd1 (cyclin D1): acts upstream of or within, IGI with Agap2 (positively regulates mammary gland epithelial cell proliferation) PMID:20075866
- Rreb1 (ras responsive element binding protein 1): involved in, IEA; ISO

GO term: positive regulation of mammary gland epithelial cell proliferation
Any process that activates or increases the rate or extent of mammary gland epithelial cell proliferation.
Identifier: GO:0033601
Synonyms: up regulation of mammary gland epithelial cell proliferation; up-regulation of mammary gland epithelial cell proliferation; upregulation of mammary gland epithelial cell proliferation
Parent terms: is a regulation of mammary gland epithelial cell proliferation; is a positive regulation of epithelial cell proliferation; is a positive regulation of developmental process; is a positive regulation of multicellular organismal process
Regulates: positively regulates mammary gland epithelial cell proliferation
